Organism: Mus musculus
Source: miEAA, miRTarBase mature

microRNAs (2):
- mmu-miR-15a-5p
- mmu-miR-340-5p

microRNA set: Strn
